Transcription factor: Gabpa (GA repeat binding protein, alpha) (part 2 of 3)
Species: Mus musculus
Database: UniBind robust binding sites
Method: ChIP-seq peaks with a well-placed motif match, within 1000 bases of a transcription start site; from most of the collection's experiments

Genes with a site, most supported first, continued:
Alg12 Selenoo Hdac10 Ncaph2 Lmf2 Sco2 Chkb ENSMUSG00000079242 Gm44502 C230037L18Rik Alg10 Mir7648 ENSMUSG00000097068 Gxylt1 Zcrb1 Pphln1 Pus7l Irak4 Twf1 Ano6 Arid2 Slc38a1 Pced1b Amigo2 Rapgef3
Pfkm Senp1 ENSMUSG00000097150 Asb8 Ccnt1 ENSMUSG00000091050 Spmip11 Arf3 Prkag1 Lmbr1l Tuba1a Gm49450 4930578M01Rik Tuba1c Mcrs1 1700120C14Rik Tmbim6 Bcdin3d Smarcd1 Cox14 Cers5 Lima1 Larp4 ENSMUSG00000100084 Letmd1
ENSMUSG00000097827 Tfcp2 Dazap2 ENSMUSG00000097093 Smagp Cela1 Galnt6 Fignl2 Acvrl1 Atg101 Soat2 Zfp740 Slc61a1 Pfdn5 Myg1 Aaas Gm36246 Sp1 Prr13 Pcbp2 Map3k12 Tarbp2 ENSMUSG00000052414 Atf7 Gpr84
Nckap1l Zfp263 Zfp597 Naa60 Gm20695 ENSMUSG00000005983 Ift38 ENSMUSG00000103481 ENSMUSG00000085048 Crebbp Coro7 Ubald1 Anks3 Dnaaf8 Nagpa Alg1 Eef2kmt Pmm2 Tmem186 Gm25805 Nubp1 Clec16a Socs1 Litaf Txndc11
Zc3h7a Rsl1d1 2610020C07Rik Gspt1 Mir1945 Snx29 Cpped1 Ercc4 Parn Bfar Pphln1-ps1 A930007A09Rik Rrn3 Ntan1 ENSMUSG00000099314 Mpv17l Pdxdc1 Marf1 Mir484 Ube2v2 Mzt2 Cebpd Gm18334 Spidr Yars2
Dnm1l Top3b Ppm1f Mapk1 Ppil2 Ube2l3 Rimbp3 Snap29 Pi4ka Lztr1 Thap7 Gm49785 P2rx6 Lrrc74b Med15 Dgcr2 Gm20518 Slc25a1 Prodh Ranbp1 Trmt2a Tango2 Comt Txnrd2 Cdc45
Ufd1 Hira Mrpl40 Klhl6 Parl Dvl3 Gm16618 Ap2m1 Abcf3 Gm15760 Alg3 Eef1akmt4 Eef1ece2 Psmd2 Eif4g1 Polr2h Magef1 Vps8 Map3k13 1300002E11Rik Senp2 Tra2b Dgkg Dnajb11 Tbccd1
Eif4a2 Rfc4 ENSMUSG00000116733 Lpp Ccdc50 Opa1 Atp13a3 Lsg1 Fam43a Acap2 ENSMUSG00000116946 Ncbp2 Ncbp2as2 Nrros Wdr53 Fbxo45 Rnf168 Dynlt2b Pcyt1a Tfrc Rubcn Lrch3 Osbpl11 Snx4 Zfp148
1700007L15Rik Itgb5 Umps Gm15829 Ccdc14 Hacd2 ENSMUSG00000116840 Hspbap1 Parp14 Parp9 Dtx3l Wdr5b Eaf2 Golgb1 Gm49599 Hcls1 Polq Ndufb4 Gsk3b Cox17 ENSMUSG00000095464 Adprh ENSMUSG00000097576 Timmdc1 Poglut1
Tmem39a Arhgap31 B4galt4 4932412D23Rik Ccdc191 Qtrt2 Naa50 Atp6v1a Usf3 Spice1 Rmp64 Gtpbp8 Cd200r1 Atg3 Slc35a5 Gm15591 Plcxd2 Cip2a Dzip3 Ift57 Cd47 Cblb Cep97 Rpl24 Gm28037
Zbtb11 ENSMUSG00000102101 Pcnp Trmt10c Senp7 Tfg Tomm70a Dcbld2 ENSMUSG00000086827 Riox2 Arl6 4930547E14Rik Nsun3 Arl13b 4930453N24Rik Zfp654 Cggbp1 Gbe1 Hspa13 Samsn1 Nrip1 Gm49604 4930478L05Rik Mrpl39 Gabpa
Atp5pf Hemk2 Ltn1 Rwdd2b Usp16 Cct8 B130034C11Rik Bach1 Scaf4 ENSMUSG00000116582 Mis18a Urb1 Cfap298 ENSMUSG00000116607 Synj1 Ifnar2 A930006K02Rik Gm49626 Gm49625 Ifnar1 ENSMUSG00000085337 Son Gart Donson Gm10785
Itsn1 Cryzl1 Atp5po ENSMUSG00000087190 Smim11 Gm49723 Setd4 Morc3 ENSMUSG00000116927 Chaf1b Gm49618 Hlcs Pigp Ttc3 Vps26c Psmg1 Brwd1 ENSMUSG00000117289 Prdm15 C2cd2 B230307C23Rik ENSMUSG00000097874 A630089N07Rik ENSMUSG00000023795 Scaf8
Gm21926 Tfb1m 1700102H20Rik Tmem242 3300005D01Rik Tulp4 Rsph3b Gm49719 ENSMUSG00000023809 Gm6553 Tagap Rsph3a Gm1604a Rnaset2a Gm49673 Mpc1 Sft2d1 4930506C21Rik Gm49987 1700010I14Rik Prkn Pacrg Agpat4 Mrpl18 Tcp1
Wtap ENSMUSG00000085705 Wdr27 1600012H06Rik Fam120b Tbp Psmb1 Pdcd2 Prdm9 Chd1 BC002059 Zfp960 Gm6712 Riok2 Gm53028 Lnpep Ppp2r1a Gm49761 Zfp160 Zfp677 Zfp54 Zfp51 Gm49691 Zfp53 Gm50433
Zfp52 9330136K24Rik Zfp948 Zfp983 ENSMUSG00000117070 Zfp760 Zfp229 Zfp995 Zfp943 Zfp942 Zfp947 Zfp994 Gm7072 Zfp944 Zfp758 Zfp946 ENSMUSG00000098164 Zfp945 Zfp40 6330415G19Rik Zfp213 Zfp13 Elob Prss27 Kctd5
Pdpk1 Amdhd2 Tedc2 Ccnf Abca3 E4f1 Pgp Traf7 Snord60 Rab26os Tsc2 Nthl1 Zfp598 Noxo1 Gfer Tbl3 Rps2 Snora64 Snora78 ENSMUSG00000090101 Msrb1 Spsb3 Nubp2 Mrps34 Eme2
Mapk8ip3 Ift140 Cramp1 Clcn7 Uqcc4 Tsr3 Gnptg Ube2i Lmf1 Ciao3 Antkmt Wdr24 Jmjd8 Stub1 Rhot2 Wdr90 Mcrip2 Rab40c Pigq Capn15 1700022N22Rik Pgap6 Axin1 Fam234a Luc7l
ENSMUSG00000118107 Ergic1 Dusp1 Atp6v0e Crebrf Bnip1 Kifc5b Phf1 Cuta Zbtb9 Gm50253 Itpr3 Hmga1 Gm49774 Nudt3 Gm49741 Rps10 ENSMUSG00000087387 Gm49804 Ilrun Snrpc Taf11 Anks1 Def6 Gm49874
Fance Rpl10a Gm49889 Stk38 Srsf3 Gm16196 Ppil1 Gm50068 BC004004 Mtch1 Cmtr1 Zfand3 Gm50019 Wdr4 Gm50103 Ndufv3 ENSMUSG00000013562 Brd4 Gm26549 Rasal3 Cyp4f16 Zfp871 ENSMUSG00000091968 Cyp4f13 Cyp4f41-ps
Zfp472 Zfp563 Adamts10 Zfp414 Hnrnpm Marchf2 Rab11b ENSMUSG00000090952 Ndufa7 Rps28 Kifc1 Daxx BC051226 Zbtb22 Rgl2 Pfdn6 Wdr46 B3galt4 Rps18 Vps52 Ring1 Mir219a-1 Gm26940 Mir219c Hsd17b8
Slc39a7 Rxrb Gm20427 Brd2 H2-DMa H2-DMb2 Psmb8 Btnl2 Gpsm3 Agpat1 Atf6b Stk19-ps1 Dxo Whr1 Nelfe Skic2 Zbtb12 Hspa1b Lsm2 ENSMUSG00000073415 Clic1 ENSMUSG00000096022 Csnk2b Gpank1 D17H6S53E
Gm20522 Bag6 Aif1 Lst1 Atp6v1g2 Nfkbil1 Ddx39b Gm22589 H2-D1 Cchcr1 Tcf19 Mdc1 Ppp1r18 ENSMUSG00000087443 Dhx16 Atat1 Mrps18b Ppp1r10 Abcf1 Gnl1 Prr3 ENSMUSG00000092368 H2-T10 ENSMUSG00000092277 Rpp21
Trim39 Ppp1r11 H2-M3 ENSMUSG00000118642 Cenpq Mmut Cd2ap Enpp4 ENSMUSG00000089849 Supt3 Nfkbie Slc35b2 Hsp90ab1 Mrps18a Rsph9 Mad2l1bp Polh Xpo5 Polr1c Yipf3 Abcc10 Srf Cul7 Rrp36 Mea1
Klhdc3 Pex6 Cnpy3 Pex39 Mrps10 AI661453 Cimip3 Ccnd3 Gm20517 Bysl Med20 Tomm6 Tomm6os Tfeb Trem3 Treml2 Trem2 Nfya Oard1 Mocs1 Gm20540 Rftn1 Tbc1d5 Rab5a Kat2b
Sgo1 Pot1b Zfp119a Zfp959 Zfp119b Ebi3 Yju2 Gm16712 Sh3gl1 Chaf1a Ubxn6 Hdgfl2 Sema6b Mydgf Dpp9 Fem1a Ticam1 Plin3 Uhrf1 Kdm4b Safb2 Safb Micos13 Rpl36 Dus3l
Mllt1 Clpp Gtf2f1 ENSMUSG00000109739 Khsrp Gpr108 Adgre1 Nudt12 Fbxl17 Fer A930002H24Rik Gm17133 Ralbp1 Gm49871 ENSMUSG00000117335 Ankrd12 Washc1 Rab12 ENSMUSG00000073374 ENSMUSG00000097154 Myl12b Myl12a Gm49909 Emilin2 Smchd1
Ndc80 Mettl4-ps1 Wdr43 ENSMUSG00000117637 Lbh Spast Slc30a6 Nlrc4 Yipf4 Birc6 Ttc27 Rasgrp3 Fam98a Fez2 Eif2ak2 Cebpzos Cebpz Ndufaf7 Rmdn2 Hnrnpll Galm Srsf7 Ttc39d Gemin6 Dhx57
Morn2 Arhgef33 Gm10190 Sos1 Zfp36l2 Thada Prepl Camkmt Srbd1 Prkce Rhoq Pigf Cript ENSMUSG00000117361 Msh6 Ppp1r21 Mettl4 2700099C18Rik Gm1976 Crem Mtpap Svil Zfp438 Arhgap12 Kif5b
ENSMUSG00000117519 Epc1 Mir1893 Gm28529 Rab18 Wac ENSMUSG00000117505 Ccny Usp14 Rock1 Esco1 Snrpd1 Rbbp8 Gm50069 Gprasp3 Riok3 Rmc1 Ttc39c Impact Ss18 Trappc8 Rnf138 Mapre2 Zfp397 Zscan30
Zfp35 Zfp24 Ino80c Galnt1 Rmp24 Slc39a6 Elp2 Mocos Tpgs2 AW554918 Pik3c3 Slc25a46 ENSMUSG00000092124 Sap130 Polr2d Gm26533 Sft2d3 Iws1 Ercc3 ENSMUSG00000089529 Bin1 Wdr36 Mir6361 Epb41l4aos Gm23639
Apc Gm10548 Srp19 Fam13b Brd8 Kif20a Kdm3b Egr1 Etf1 Paip2 Gm50163 Spata24 Gm50318 Ankhd1 Sra1 Slc35a4 Apbb3 Cd14 Wdr55 Hars1 Hars2 Zmat2 Taf7 3222401L13Rik Pcdhgc3
Diaph1 Hdac3 Rell2 Arap3 Dele1 1700086O06Rik Rnf14 Nr3c1 Yipf5 Lars1 Rbm27 Gm4013 Dcp2 Pggt1b Fem1c Ticam2 Tmed7 Eif1a Ap3s1 Atg12 Commd10 ENSMUSG00000117588 Dtwd2 Gm16283 Tnfaip8
ENSMUSG00000086600 Srfbp1 Cep120 Csnk1g3 Phax Aldh7a1 Lmnb1 C330018D20Rik Slc12a2 Dctn4 Rps14 Tcof1 Hmgxb3 Slc26a2 Csnk1a1 Pcyox1l Grpel2 1500015A07Rik Fbxo38 Spink10 Napg Txnl1 Fech Nars1 Malt1
Sec11c Pmaip1 Chmp1b Gm50169 Mppe1 Ptpn2 Seh1l Gm26910 Rnmt Mims1 4930546C10Rik Tcf4 4930503L19Rik Stard6 Mbd2 Mex3c Smad4 Elac1 Mbd1 Acaa2 ENSMUSG00000088689 Gm23119 Rpl17 Gm23301 Snord58b
BC031181 Gm50313 Dym Smad2 Ier3ip1 ENSMUSG00000117732 Hdhd2 Pias2 Ark2n ENSMUSG00000056682 Atp5f1a Haus1 Epg5 Slc14a1 Adnp2 Rbfa Slc66a2 Ctdp1 Gm50211 Nfatc1 Atp9b Mbp Zfp236 Gm10524 4930445N18Rik
Zfp407 Cndp2 Rttn Mir6359 Tmx3 Gm45871 Mrpl21 Ighmbp2 Ppp6r3 1810055G02Rik Gm36608 Tcirg1 Ndufs8 Aldh3b1 Unc93b1 ENSMUSG00000024869 Gm16312 Nudt8 4833408A19Rik Ndufv1 Aip Coro1b Pold4 Mir6985 Ankrd13d
A930001C03Rik Pcx Ccs Ccdc87 Actn3 Zdhhc24 Dpp3 Slc29a2 Brms1 Yif1a Rab1b Sf3b2 Gm50203 Eif1ad Banf1 Sart1 ENSMUSG00000117959 Fibp Efemp2 Cfl1 Ap5b1 Kat5 Rela Sipa1 Map3k11
Pcnx3 Gm50315 Znrd2 Gm50387 Scyl1 Malat1 Gm37376 Slc25a45 Syvn1 Mrpl49 Fau Znhit2 Vps51 Cdca5 Zfpl1 Sac3d1 Snx15 Arl2 Batf2 Atg2a Ehd1 Gm14963 Cdc42bpg Map4k2 Ccdc88b
Prdx5 Trmt112 Gpr137 Bad Ppp1r14b Fkbp2 Dnajc4 Nudt22 Trpt1 Stip1 Otub1 Cox8a Mark2 Slc3a2 Wdr74 Stx5a Tmem223 Tmem179b Polr2g Zbtb3 Hnrnpul2 Ttc9c Gm50139 Bscl2 Ubxn1
Uqcc3 Snora57 1810009A15Rik Mir5136 Gm49416 Ganab B3gat3 Eml3 Rom1 Mta2 Tut1 Eef1g Incenp ENSMUSG00000118100 Gm50324 Gm50343 Fth1 Fads1 Fen1 Tmem258 Sdhaf2 Cpsf7 Tmem216 Tmem138 Cyb561a3
Vps37c Slc15a3 ENSMUSG00000118027 Tmem109 Prpf19 Ccdc86 Ms4a7 Ms4a6c ENSMUSG00000100529 Ms4a6d Mrpl16 Patl1 Osbp Fam111a Zfp91 Lpxn Gm44505 Gcnt1 Rfk Ostf1 Nmrk1 D030056L22Rik 1110059E24Rik Abhd17b Klf9
Smc5 Ptar1 Smarca2 Pum3 Rfx3 D930032P07Rik Plpp6 Spata6l Cdc37l1 Ak3 Jak2 Plgrkt Cd274 Ermp1 Cstf2t Sgms1os1 Minpp1 Gm54639 Atad1 Rnls Lipa Kif20b Tnks2 Btaf1 Cpeb3
Marchf5 Hhex Cep55 ENSMUSG00000069554 Fra10ac1 Noc3l Sorbs1 Zfp518a Mir8092 Blnk Tm9sf3 Pik3ap1 Rrp12 Pgam1 Mms19 Ubtd1 R3hcc1l Hps1 Gm16244 Got1 Entpd7 4933403J19Rik Dnmbp Chuk Cwf19l1
Bloc1s2 Hif1an Slf2 Mrpl43 Twnk ENSMUSG00000117848 Kazald1 ENSMUSG00000100417 Poll Dpcd Fbxw4 Npm3 Gm15491 Oga Hps6 Ldb1 Nolc1 Actr1a Wbp1l Taf5 Pdcd11 Atp5mk Calhm2 Sh3pxd2a Gm19557
Stn1 Slk Sfr1 Gsto2 ENSMUSG00000092966 Itprip Xpnpep1 Smndc1 ENSMUSG00000117768 ENSMUSG00000097636 Dusp5 Gm50394 Smc3 Gm50402 Gm16299 Pdcd4 Shoc2 Bbip1 Acsl5 Zdhhc6 Vti1a Casp7 Shtn1 Pdzd8 Rab11fip2
ENSMUSG00000091378 Eif3a Dennd10 Sfxn4 Grk5 Zfp950 Csf2ra Nmt2 Dclre1c Frmd4a Prpf18 Mcm10 Camk1d Nudt5 Cdc123 Echdc3 Taf3 ENSMUSG00000103570 Atp5f1c Kin Gm37851 Pfkfb3 Rbm17 Il15ra Ankrd16
Fbh1 Mindy3 Mrc1 Arl5b Nsun6 ENSMUSG00000086340 Mir7655 Dnajc1 Otud1 Arhgap21 Gm13375 Apbb1ip Pdss1 ENSMUSG00000069136 Acbd5 Yme1l1 Mastl Spopl Il1rn Psd4 Pnpla7 Mrpl41 Tor4a Nelfb Tubb4b
Ndor1 Tmem203 Tprn Man1b1 Uap1l1 Fut7 Paxx C8g Fbxw5 Traf2 Edf1 Ubac1 Tmem250 Gpsm1 Dnlz ENSMUSG00000086779 Card9 Snapc4 Gm13563 Pmpca Entr1 Agpat2 Surf6 Surf2 Surf1
Surf4 Stkld1 Rexo4 Adamts13 Cacfd1 Slc2a6 Vav2 Wdr5 Gm25541 Gm13421 Ddx31 Gtf3c4 Cfap77 Ttf1 Setx Ntng2 6530402F18Rik ENSMUSG00000048316 Coq4 Trub2 Slc27a4 Urm1 Odf2 Gle1 Dync2i2
Set Pkn3 Zdhhc12 Zer1 Tbc1d13 Spout1 Kyat1 Lrrc8a ENSMUSG00000100747 Nup188 Dolk Dolpp1 Crat Ptpa Tor1b Tor1a BC005624 Usp20 Gpr107 D330023K18Rik Fubp3 Nup214 Uck1 Golga2 Swi5
Ciz1 Bbln Ptges2 Slc25a25 Eeig1 Dpm2 St6galnac6 Cdk9 Mir2861 Mir3960 Ttc16 Ptrh1 Zbtb34 Zbtb43 Mapkap1 Hspa5 Rabepk Fbxw2 Psmd5 Phf19 Gm13448 Cntrl Rab14 Ggta1 Dab2ip
Mrrf Rbm18 Zbtb6 Rabgap1 Zbtb26 Gm25081 ENSMUSG00000108210 Psmb7 Nr6a1 Rpl35 Arpc5l Golga1 Arhgap15 Zeb2 Acvr2a Orc4 Mbd5 Mmadhc Gm13483 Rbm43 Nmi Stam2 Gpd2 ENSMUSG00000054181 Acvr1
Upp2 ENSMUSG00000082330 Cd302 Rbms1 Tank Ifih1 Galnt3 Gm28638 Gm13616 Cers6 Nostrin Spc25 Ppig Phospho2 Cfap210 Ssb Mettl5 ENSMUSG00000085735 Dcaf17 Mettl8 Dync1i2 Hat1 Pdk1 Cdca7 Sp3
Ola1 Scrn3 Cirsr Gpr155 ENSMUSG00000087176 Wipf1 Atf2 Mtx2 Nfe2l2 E030042O20Rik Ift70b Ift70a2 Ift70a1 Rbm45 Fkbp7 Plekha3 Sestd1 Cwc22 4930440I19Rik Ube2e3 Itga4 Itprid2 Dnajc10 Dusp19 Nup35
Zc3h15 Itgav Calcrl Tfpi Med19 Tmx2 Gm28635 Timm10 Ssrp1 P2rx3 Mtch2 Kbtbd4 Ndufs3 Celf1 Psmc3 Gm13778 Slc39a13 Spi1 Madd Acp2 ENSMUSG00000086206 Ddb2 Arfgap2 Cstpp1 Arhgap1
Zfp408 Harbi1 Atg13 Dgkz Pex16 Slc35c1 Cd82 Accs Alkbh3 Hsd17b12 Ttc17 2810002D19Rik Traf6 Prr5l Commd9 Trim44 Nat10 Caprin1 Lmo2 Cstf3 Qser1 Eif3m Dnajc24 ENSMUSG00000074981 Arl14ep
Mettl15 Kif18a Lin7c Nop10 Emc4 Emc7 Fmn1 ENSMUSG00000085448 Arhgap11a Aqr Dph6 Gm13972 Cdin1 Gm13977 Fam98b Fsip1 Srp14 Plcb2 Inafm2 Knstrn Chst14 Ccdc32 Rad51 Vps18 Ino80
Ndufaf1 Rtf1 Itpka Rpap1 Gm28042 ENSMUSG00000087458 Jmjd7 Ehd4 Vps39 Tmem87a Ganc Haus2 Lrrc57 Ubr1 Tmem62 ENSMUSG00000105465 Ccndbp1 Tubgcp4 Zscan29 Pdia3 Catsper2 Hypk Serinc4 Mfap1b Wdr76
Mfap1a Ctdspl2 Mageb3 Eif3j1 ENSMUSG00000104603 Spg11 Slc28a2 Gm14086 Bloc1s6 Bloc1s6os Secisbp2l Cops2 Galk2 Dtwd1 Fam227b Atp8b4 Gabpb1 ENSMUSG00000098024 Usp8 Sppl2a Ap4e1 Blvra Snrnp200 1810024B03Rik Ciao1
Tmem127 Astl Fahd2a Bcl2l11 Morrbid Zc3h8 Polr1b Chchd5 Ckap2l Gm14023 ENSMUSG00000086637 Sirpa Stk35 Snrpb Idh3b Vps16 Pced1a Mrps26 4930473A02Rik Ubox5 Fastkd5 Itpa Atrn ENSMUSG00000085566 Siglec1
Ap5s1 Mavs Pank2 ENSMUSG00000082044 Rnf24 Rassf2 Tmem230 Pcna ENSMUSG00000087377 Shld1 Mcm8 Trmt6 Tmx4 Mkks Slx4ip Gm56450 Jag1 Tasp1 Kif16b Snrpb2 Kat14 Pet117 Zfp133-ps Polr3f Dzank1
Rbbp9 Smim26 Naa20 Crnkl1 Cfap61 Kiz Xrn2 Thbd Gm14120 Nxt1 Gzf1 Cst3 Zfp120 3300002I08Rik Gins1 Nanp Fkbp1a ENSMUSG00000087433 Psmf1 Fam110a Rbck1 H13 Bcl2l1 Tpx2 Pdrg1
Hck Tm9sf4 Tspyl3 Commd7 Dnmt3b ENSMUSG00000079000 Mapre1 Cdk5rap1 Cbfa2t2 Zfp341 ENSMUSG00000097602 Raly Ahcy ENSMUSG00000109877 Acss2 Trpc4ap Edem2 Eif6 Gm16098 Uqcc1 Ergic3 6430550D23Rik Cpne1 Rbm12 Gm28036
Nfs1 Romo1 Cnbd2 Scand1 Norad Aar2 Dlgap4 4930405A21Rik Rab5if 5430405H02Rik Dsn1 Rpn2 Mroh8 Manbal Platr27 Ctnnbl1 Tti1 Rprd1b Snhg17 Ralgapb Actr5 Dhx35 Mafb Top1 Ift52
Oser1 ENSMUSG00000099632 Ttpal Serinc3 0610039K10Rik Ywhab Tomm34 Stk4 Sys1 Gm14302 Gm20458 Dbndd2 Pigt Dnttip1 Wfdc3 Snx21 Acot8 Zswim3 Pcif1 Zfp335 Zfp335os Slc35h1 Elmo2 Trp53rka Zmynd8
ENSMUSG00000085274 ENSMUSG00000084816 ENSMUSG00000085129 Prex1 Trp53rkb Stau1 Ddx27 Znfx1 Zfas1 Gm25878 ENSMUSG00000098430 ENSMUSG00000083436 Slc9a8 Rnf114 Spata2 Ube2v1 Gm14321 ENSMUSG00000087684 Ptpn1 Adnp Mocs3 Dpm1 ENSMUSG00000093752 Zfp64 Aurka
Cstf1 Cass4 Rtf2 LOC118568483 Rae1 Rab22a Ppp4r1l-ps Stx16 Gnasas1 ENSMUSG00000098342 ENSMUSG00000098535 Atp5f1e Prelid3b Psma7 Ss18l1 Adrm1 Rps21 Mir3091 Cables2 Mrgbp Ogfr Dido1 Gid8 Slc17a9 Ythdf1
Arfgap1 Ppdpf Helz2 Rtel1 Zgpat Arfrp1 Dnajc5 Uckl1 Samd10 Prpf6 Rgs19 Polr3k Pex2 Hey1 Tpd52 ENSMUSG00000088229 C030034L19Rik Gm17806 ENSMUSG00000088004 Impa1 Snx16 E2f5 Rbis Ythdf3 ENSMUSG00000048106
Gyg1 Nceh1 Mir3092 Pld1 Eif5a2 1700112D23Rik Rpl22l1 ENSMUSG00000103827 Mynn Gpr160 Prkci Zmat3 Pik3ca Zfp639 Mfn1 Actl6a Ttc14 Ccdc39 Atp11b Dcun1d1 ENSMUSG00000085655 Acad9 Zfp267 Anxa5 1810062G17Rik
Mir7009 Cetn4 Bbs12 Gm43439 Afg2a Nudt6 4930594O21Rik Hspa4l Plk4 Mfsd8 Abhd18 Gm2011 6430590A07Rik Gm37199 4930577N17Rik Setd7 ENSMUSG00000104166 Gm37170 Gm20402 Cog6 Nhlrc3 Proser1 Ufm1 Supt20 Spart
Commd2 Rnf13 Serp1 Eif2a ENSMUSG00000106553 P2ry12 Mbnl1 Dhx36 Slc33a1 Gm26850 Gmps Ssr3 ENSMUSG00000048916 4931440P22Rik Mir8120 Lekr1 Ccnl1 Gm37305 Gfm1 Ift80 Smc4 Nmd3 Serpini1 Pdcd10 Golim4
Gm37256 Rapgef2 6430573P05Rik Ppid Etfdh 4930579G24Rik Map9 Plrg1 Tmem131l Mnd1 ENSMUSG00000074513 Tmem154 Fbxw7 Gatb ENSMUSG00000085527 Rps3a1 Gm37933 Lrba Etv3 Hdgf Mrpl24 Mettl25b Isg20l2 Gpatch4 Iqgap3
1700113A16Rik Glmp Pmf1 Slc25a44 Ubqln4 Lamtor2 Ssr2 Khdc4 Gm43714 Syt11 ENSMUSG00000078684 Gon4l Msto1 Ash1l Dap3 Rusc1 Scamp3 Entrep3 ENSMUSG00000086718 Gba1 Gm43737 Mtx1 Muc1 Krtcap2 Trim46
Dpm3 Slc50a1 Adam15 Zbtb7b Flad1 Cks1b Shc1 Pygo2 Adar Ube2q1 4632404H12Rik Il6ra Gm42809 Atp8b2 Hax1 Gm19710 Tpm3 Rab13 Rps27 Slc39a1 Crtc2 Dennd4b Gatad2b Ints3 Ilf2
Snapin Chtop S100a3 S100a4 Mrpl9 Oaz3 Pogz Psmb4 Selenbp1 Pi4kb Zfp687 ENSMUSG00000085956 Psmd4 Vps72 Lysmd1 Scnm1 Tnfaip8l2 Gabpb2 Gm16740 Cdc42se1 Mllt11 Prune1 Cers2 ENSMUSG00000093424 Setdb1
Golph3l Gm42671 Ensa Mcl1 Tars2 Rprd2 Prpf3 Gm26594 Mrps21 C920021L13Rik Aph1a Vps45 Otud7b Sf3b4 ENSMUSG00000097204 Bola1 H2ac21 Gm15444 ENSMUSG00000106431 H4c14 Gm38227 Fcgr1 Txnip ENSMUSG00000087610 Polr3gl
Pex11b Gm42957 Pias3 Nudt17 Rnf115 Polr3c Chd1l Gm43075 Sec22b Gm15999 Wars2 Gdap2 Wdr3 Man1a2 Ttf2 Gm42941 Atp1a1 Slc22a15 Sike1 Nras Hipk1 Gm15471 Dclre1b Ap4b1 Gm43064
Ptpn22 Rsbn1 Phtf1 Phtf1os Lrig2 ENSMUSG00000105659 St7l Capza1 Cttnbp2nl Ddx20 ENSMUSG00000074344 I830077J02Rik Lrif1 Lamtor5 ENSMUSG00000089664 Gstm1 Gstm4 Ampd2 Gm12500 Gnai3 Cyb561d1 Psma5 ENSMUSG00000085102 Sars1 ENSMUSG00000088185
Gm43435 Tmem167b Taf13 Stxbp3 Prpf38b Eeig2 Prmt6 Rnpc3 Dph5 A930005H10Rik Extl2 Slc30a7 Cdc14a Rtca Dbt Sass6 Trmt13 Slc35a3 Agl Snx7 Rwdd3 Alg14 Dnttip2 Mettl14 Snora24
ENSMUSG00000104960 Tifa Ap1ar Gm43653 Egf Gar1 Mcub Rpl34 Gm42997 Aimp1 Tbck Ints12 Gstcd Tet2 Gm42567 Cenpe Cisd2 Slc39a8 Bank1 Gm9408 Lamtor3 Gm43689 Trmt10a Mttp Adh5
Eif4e Mir1956 Stpg2 Pdlim5 Gbp7 Gbp3 Kyat3 Gtf2b Pkn2 Gm43646 9530052C20Rik Gm43614 Odf2l Bcl10 2410004B18Rik Dnai3 Mcoln2 Spata1 Gng5 Rpf1 Prkacb Dnajb4 Miga1 Usp33 Zzz3
Lrriq3 Fpgt Zranb2 ENSMUSG00000105834 Srsf11 Lrrc40 Gm43362 Tmem68 Tgs1 Rps20 Gm24016 Bpnt2 Ubxn2b ENSMUSG00000085295 Sdcbp Nsmaf Rab2a ENSMUSG00000085558 Plekhf2 Ndufaf6 Ints8 Dpy19l4 Virma Rad54b Tmem67
Rbm12b2 Rbm12b1 Otud6b Pip4p2 Tmem64 Decr1 Nbn Cpne3 Rmdn1 Wwp1 Ccnc Tstd3 Pnisr Coq3 Fbxl4 Mms22l Ndufaf4 Ufl1 Map3k7 Casp8ap2 Mdn1 ENSMUSG00000081592 Lyrm2 Pnrc1 Rngtt
Gm11934 Akirin2 Rars2 Orc3 Slc35a1 Smim8 C9orf72 ENSMUSG00000084828 Aco1 4930509K18Rik Aptx Dnaja1 Mir207 Smu1 Bag1 Chmp5 Nfx1 Nol6 Ube2r2 Gm26049 Gm26084 Fam219a Dnai1 Dctn3 Il11ra1
Ccl27a Pigo Stoml2 Atosb Cd72 ENSMUSG00000087142 Tln1 Creb3 Gba2 Rgp1 Clta Gne Rnf38 Melk Zcchc7 Grhpr Zbtb5 1700055D18Rik Polr1e Tomm5 Trmt10b Exosc3 Dcaf10 Ncbp1 Tstd2
Xpa Trmo Tbc1d2 Col15a1 Erp44 Invs Tex10 Rnf20 Smc2 Smc2os Nipsnap3b Rad23b Elp1 Abitram Ecpas Ptgr1 Dnajc25 ENSMUSG00000092345 Susd1 Ptbp3 ENSMUSG00000046145 E130308A19Rik Inip Snx30 Slc31a1
Fkbp15 Prpf4 Cdc26 Wdr31 Alad Akna Whrn Tmem268 Tlr4 Kdm4c ENSMUSG00000085482 Snapc3 Ccdc171 Rraga Haus6 Rps6 Mllt3 Gm12631 Hacd4 Caap1 Plaa Mysm1 ENSMUSG00000086251 Jun Gm12708
Tm2d1 ENSMUSG00000088548 Atg4c Itgb3bp Pgm1 Jak1 E130102H24Rik Leprot Mier1 Dnai4 Oma1 Dhcr24 Pars2 Ttc4 Acot11 Tmem59 Tceanc2 Yipf1 4933424M12Rik Magoh Czib Cpt2 Scp2 Orc1 Prpf38a
Cc2d1b Gm12743 Txndc12 Kti12 Nrdc Faf1 Spata6 Foxd2 Foxd2os Cmpk1 Gm24045 Stil Efcab14 Atpaf1 Mob3c Mknk1 Nsun4 Lrrc41 Uqcrh Rad54l Tmem69 C530005A16Rik Nasp Prdx1 Ccdc163
Mmachc Mutyh Toe1 ENSMUSG00000086417 Btbd19 Rps8 Gm26330 Snord55 Kif2c ENSMUSG00000094405 Dmap1 Atp6v0b Dph2 St3gal3 Hyi Med8 Szt2 Elovl1 Ebna1bp2 Cfap57 Zfp691 P3h1 Ybx1 Gm37817 Ppih
Ppcs Zmynd12 Foxj3 Frg2f1 Nfyc Exo5 Zfp69 Smap2 Zmpste24 Ppt1 Cap1 Ppie Pabpc4 Macf1 Akirin1 Mycbp Utp11 Sf3a3 Gm12915 Mtf1 Yrdc 1110065P20Rik Gnl2 Dnali1 Snip1
Meaf6 Gm12932 Zc3h12a Mrps15 Lsm10 Stk40 Thrap3 Map7d1 Trappc3 Adprs Ago3 5730409E04Rik AU040320 Ncdn Sfpq Gm12941 Zmym6 Tmem35b Zscan20 Ak2 Yars1 S100pbp Rbbp4 Zbtb8os Bsdc1
Hdac1 Tmem234 Eif3i Ccdc28b Txlna Khdrbs1 Ptp4a2 Pef1 Zcchc17 Snrnp40 Srsf4 Ythdf2 Taf12 Trnau1ap Snora73a Snhg3 Phactr4 Med18 Sesn2 Gm12981 Atp5if1 Gm12999 Dnajc8 Eya3 Xkr8
Rpa2 ENSMUSG00000081647 Stx12 Gm13033 Fam76a Fgr Tmem222 Slc9a1 Mir5122 Nudc Gpatch3 Gpn2 Pigv Arid1a Rps6ka1 Cd52 Cep85 Zfp593 Paqr7 Aunip Mtfr1l Rsrp1 Syf2 Srrm1 Mir700
Rcan3 Pnrc2 Cnr2 Gale Lypla2 Eloa ENSMUSG00000059291 E2f2 Hnrnpr ENSMUSG00000066178 Kdm1a C1qb C1qc Cdc42 ENSMUSG00000101493 Usp48 ENSMUSG00000085823 Eif4g3 Hp1bp3 ENSMUSG00000078519 Ddost Mul1 Pla2g5 Tmco4 Micos10
Ubr4 ENSMUSG00000086159 Sdhb Atp13a2 Necap2 Szrd1 Fbxo42 Cplane2 Zbtb17 Spen Plekhm2 Casp9 Fhad1os1 Prdm2 Pramel12 Dhrs3 Vps13d Zfp268 Zfp984 Gm20707 Zfp933 Miip Fv1 Mthfr Clcn6
